Organism: Mus musculus
Source: MSigDB 2026.2.Mm, Mammalian Phenotype Ontology

Members (15):
Abcc6, Ccn3, Des, Dmd, Dnm1l, Galnt3, Gstz1, Mmp9, Mybpc3, Myh6, Myl2, Pik3r1, Scg5, Sgcd, Slc2a4

Gene list: MP_DYSTROPHIC_CARDIAC_CALCINOSIS
a condition characterized by the localized deposition of calcium salts in the heart; often occurring in association with inflammation or atherosclerotic lesions and other pathological states
Exact source: MP:0002837
